GO term: DNA-(apurinic or apyrimidinic site) endonuclease activity
Species: Candida albicans SC5314
Database: Gene Ontology annotations
Description: Catalysis of the cleavage of the C-O-P bond in the AP site created when DNA glycosylase removes a damaged base, involved in the DNA base excision repair pathway (BER).
Identifier: GO:0003906
Synonyms: abasic deoxyendoribonuclease activity; AP deoxyendoribonuclease activity; apurinic deoxyendoribonuclease activity; apurinic/apyrimidinic endodeoxyribonuclease activity; apyrimidinic deoxyendoribonuclease activity; deoxyribonuclease (apurinic or apyrimidinic) activity
Parent terms: is a DNA endonuclease activity
Child terms with annotated genes: class I DNA-(apurinic or apyrimidinic site) endonuclease activity (1)
Aspect: molecular function
Evidence codes: IBA biological aspect of ancestor; IEA electronic annotation; ISA sequence alignment

Genes annotated directly (4):
- APN1 (DNA-(apurinic or apyrimidinic site) lyase): enables, ISA PMID:18667577; IBA
- APN2 (DNA-(apurinic or apyrimidinic site) lyase): enables, IBA
- FPG1 (Fpg1p): enables, IEA; IBA
- NTG1 (bifunctional N-glycosylase/AP lyase): enables, IBA
